Organism: Homo sapiens
Source: GenCC gene-disease validity submissions

Genes (1):
- POMT1 (protein O-mannosyltransferase 1): definitive (autosomal recessive, ClinGen) PMID:12369018 PMID:15383666; strong (autosomal recessive, PanelApp Australia)

Disease: myopathy caused by variation in POMT1
Identifier: MONDO:0700070
